Regulator: SFPQ (splicing factor proline and glutamine rich)
Species: Homo sapiens
Database: RegNetwork

Targets (21):
- EXOSC5 (exosome component 5)
- SNRPA (small nuclear ribonucleoprotein polypeptide A)
- DNAAF4 (dynein axonemal assembly factor 4)
- STAT6 (signal transducer and activator of transcription 6)
- TOP1 (DNA topoisomerase I)
- ADARB2 (adenosine deaminase RNA specific B2 (inactive))
- PTBP1 (polypyrimidine tract binding protein 1)
- NEAT1 (nuclear paraspeckle assembly transcript 1)
- ZMYM2 (zinc finger MYM-type containing 2)
- PSPC1 (paraspeckle component 1)
- TH (tyrosine hydroxylase)
- JPT1 (Jupiter microtubule associated homolog 1)
- UBC (ubiquitin C)
- NONO (non-POU domain containing octamer binding)
- FUS (FUS DNA/RNA binding protein)
- SREK1 (splicing regulatory glutamic acid and lysine rich protein 1)
- SMAD5 (SMAD family member 5)
- SIN3A (SIN3 transcription regulator family member A)
- FHL2 (four and a half LIM domains 2)
- CXCL8 (C-X-C motif chemokine ligand 8)
- SFPQ (splicing factor proline and glutamine rich)
